# Integrin alpha1-beta1 complex

Organism: Homo sapiens
Source: Enrichr library Jensen COMPARTMENTS
Set type: proteins located in a subcellular compartment
Resource: http://compartments.jensenlab.org/

Genes (76):
B3GAT1, BCAM, CCR7, CD101, CD2, CD27, CD34, CD4, CD44, CD58, CD69, CD7, CD8A, CFC1, COL4A1, CSF2, DPP4, DPT, FAP, FBN1, FCGR3A, FCGR3B, FERMT1, FLT4, ICAM1,
ICAM2, ICAM3, IFNG, IL1B, IL2, IL2RA, IL4, IL7, ITGA1, ITGA2, ITGA3, ITGA4, ITGA5, ITGA6, ITGAE, ITGAL, ITGAM, ITGAV, ITGAX, ITGB1, ITGB2, KLRG1, LAMA3, MAGEA1, MAGEA3,
MAGED4, MATN1, MATN4, MUCL3, NCAM1, NHS, PHYH, PLXNC1, PRPF6, PTGER4, PTPN2, PTPRC, RFXANK, RGMA, RIPOR2, SELE, SELL, SELP, SEMA7A, SLC3A2, TAAR1, TGFB1, TNF, UBE2D1, VCAM1,
VTN
